I2R
Caenorhabditis elegans, Alliance of Genome Resources curated wild-type expression

Pharyngeal interneurons, ant sensory.

Identifier: WBbt:0004743
Parent terms: is a I2 neuron

Genes expressed here (46):
- ceh-14 (LIM/homeobox protein ceh-14): (L4 larva Ce, in situ reporter) PMID:32814896
- ceh-89 (Homeodomain-only protein): (L4 larva Ce, expression assay) PMID:32814896
- nsy-7 (Transcription factor nsy-7): (L4 larva Ce, in situ reporter) PMID:32814896
- ceh-39 (Homeobox protein ceh-39): (L4 larva Ce, in situ reporter) PMID:32814896
- eat-4 (Major facilitator superfamily (MFS) profile domain-containing protein;putative vesicular glutamate transporter eat-4): (Nematoda Life Stage, in situ reporter) PMID:26212880; (Nematoda Life Stage, in situ reporter) PMID:33378642; 1 more
- ceh-82 (Homeobox domain-containing protein): (L4 larva Ce, in situ reporter) PMID:32814896
- nlp-8 (SFDRMGGTEFGLM): (Nematoda Life Stage, in situ reporter) PMID:11717458
- pnc-1 (nicotinamidase): (Nematoda Life Stage, in situ reporter) PMID:24753121
- ceh-54 (Homeobox domain-containing protein): (L4 larva Ce, in situ reporter) PMID:32814896
- ntr-1 (G-protein coupled receptors family 1 profile domain-containing protein;Nematocin receptor 1): (Nematoda Life Stage, in situ reporter) PMID:23112335
- ceh-41 (Homeobox domain-containing protein): (L4 larva Ce, in situ reporter) PMID:32814896
- prdx-2 (Peroxiredoxin prdx-2): (Nematoda Life Stage, in situ reporter) PMID:15099742; (Nematoda Life Stage, in situ reporter) PMID:25640076
- unc-86 (Transcription factor unc-86): (Nematoda Life Stage, immunohistochemistry) PMID:2257628
- aqp-5 (AQuaPorin or aquaglyceroporin related): (Nematoda Life Stage, in situ reporter) PMID:17229810; (Nematoda Life Stage, in situ reporter) PMID:33378642
- ceh-32 (Homeobox protein ceh-32): (L4 larva Ce, expression assay) PMID:32814896
- ceh-30 (Homeobox protein ceh-30): (L4 larva Ce, in situ reporter) PMID:32814896
- rig-1 (neuRonal IGCAM): (Nematoda Life Stage, in situ reporter) PMID:19341471
- ceh-88 (Homeobox domain-containing protein): (L4 larva Ce, in situ reporter) PMID:32814896
- ceh-44 (Homeobox protein cut-like ceh-44): (L4 larva Ce, expression assay) PMID:32814896
- glr-7 (GLutamate Receptor family (AMPA)): (Nematoda Life Stage, in situ reporter) PMID:11222641
- alr-1 (Homeobox ARX homolog alr-1): (Nematoda Life Stage, in situ reporter) PMID:16055504; (L4 larva Ce, in situ reporter) PMID:32814896
- srx-22 (7TM GPCR serpentine receptor class x (Srx) domain-containing protein): (Nematoda Life Stage, in situ reporter) PMID:29293491
- ser-7 (G-protein coupled receptors family 1 profile domain-containing protein): (Nematoda Life Stage, in situ reporter) PMID:16204223
- nlp-3 (Neuropeptide-Like Protein): (Nematoda Life Stage, in situ reporter) PMID:11717458; (Nematoda Life Stage, in situ reporter) PMID:30677018
- pros-1 (Homeobox protein prospero homolog 1): (L4 larva Ce, in situ reporter) PMID:32814896
- ceh-21 (Homeobox protein ceh-21): (L4 larva Ce, in situ reporter) PMID:32814896
- unc-103 (Cyclic nucleotide-binding domain-containing protein;Potassium voltage-gated channel unc-103): (Nematoda Life Stage, in situ reporter) PMID:16399684
- ceh-100 (Homeobox domain-containing protein): (L4 larva Ce, expression assay) PMID:32814896
- ceh-58 (Homeobox domain-containing protein): (L4 larva Ce, expression assay) PMID:32814896
- rig-5 (Ig-like domain-containing protein): (Nematoda Life Stage, in situ reporter) PMID:19341471
- gur-3 (Gustatory receptor family protein 3): (Nematoda Life Stage, in situ reporter) PMID:25640076
- npr-22 (Neuropeptide receptor 22): (Nematoda Life Stage, in situ reporter) PMID:28847365
- flp-15 (FMRF-Like Peptide): (Nematoda Life Stage, in situ reporter) PMID:15236235
- srab-4 (Serpentine Receptor, class AB (Class A-like)): (Nematoda Life Stage, in situ reporter) PMID:15618405
- ceh-79 (Homeobox domain-containing protein): (L4 larva Ce, in situ reporter) PMID:32814896
- ceh-34 (Homeobox protein ceh-34): (L4 larva Ce, in situ reporter) PMID:32814896; (Nematoda Life Stage, in situ reporter) PMID:20713707
- ceh-48 (One cut domain family member): (L4 larva Ce, in situ reporter) PMID:32814896
- ric-19 (Resistance to inhibitors of cholinesterase protein 19): (Nematoda Life Stage, in situ reporter) PMID:11029035
- dop-4 (Dopamine receptor 4): (Nematoda Life Stage, in situ reporter) PMID:16001968
- unc-47 (Vesicular GABA transporter): (Nematoda Life Stage, in situ reporter) PMID:27740909
- exc-7 (RRM domain-containing protein): (newly molted young adult hermaphrodite Ce, expression assay) PMID:32550450
- ceh-2 (Homeobox protein ceh-2): (Nematoda Life Stage, in situ reporter) PMID:33378642
- ceh-38 (Homeobox protein ceh-38;One cut domain family member): (L4 larva Ce, in situ reporter) PMID:32814896
- glr-8 (Ionotropic glutamate receptor L-glutamate and glycine-binding domain-containing protein): (Nematoda Life Stage, in situ reporter) PMID:11222641
- ceh-74 (Homeobox domain-containing protein): (L4 larva Ce, in situ reporter) PMID:32814896
- tba-2 (Tubulin alpha-2 chain): (Nematoda Life Stage, in situ reporter) PMID:8263934
